Organism: Rattus norvegicus
Source: Gene Ontology annotations
Aspect: biological process
Evidence codes: IBA biological aspect of ancestor; IDA direct assay; IEA electronic annotation; ISO sequence orthology; ISS sequence or structural similarity

Genes annotated directly (7):
- Idh3g: involved in, ISS; IBA; ISO
- 4933405O20Rikl (RIKEN cDNA 4933405O20 gene like): involved in, IBA
- Idh3b: involved in, IBA
- Idh3a: involved in, IBA
- Aco2 (aconitase 2): involved in, IDA PMID:14674759
- Idh2: involved in, IEA; ISS; IBA
- Idh1: involved in, IDA PMID:17447164; IEA; ISS; IBA; 1 more

GO term: isocitrate metabolic process
The chemical reactions and pathways involving isocitrate, the anion of isocitric acid, 1-hydroxy-1,2,3-propanetricarboxylic acid. Isocitrate is an important intermediate in the TCA cycle and the glycoxylate cycle.
Identifier: GO:0006102
Synonyms: isocitrate metabolism
Parent terms: is a tricarboxylic acid metabolic process; is a secondary alcohol metabolic process
